Dysmenorrhea
Homo sapiens, Enrichr library PheWeb 2019

Set type: genes mapped to variants associated with a trait
Resource: http://pheweb.sph.umich.edu/

Genes (30):
- ABCC6 (ATP binding cassette subfamily C member 6)
- ADRA2A (adrenoceptor alpha 2A)
- AP003733.1
- ASB17 (ankyrin repeat and SOCS box containing 17)
- CDH8 (cadherin 8)
- CSMD1 (CUB and Sushi multiple domains 1)
- CTNNA3 (catenin alpha 3)
- CYLC2 (cylicin 2)
- DGKH (diacylglycerol kinase eta)
- DOCK1 (dedicator of cytokinesis 1)
- DPYD (dihydropyrimidine dehydrogenase)
- FAM3C (FAM3 metabolism regulating signaling molecule C)
- GLT6D1 (glycosyltransferase 6 domain containing 1)
- KCNK9 (potassium two pore domain channel subfamily K member 9)
- KIAA1958 (KIAA1958)
- LYPLAL1 (lysophospholipase like 1)
- MKI67 (marker of proliferation Ki-67)
- MSH4 (mutS homolog 4)
- NBAS (NBAS subunit of NRZ tethering complex)
- NTM (neurotrimin)
- OGFRL1 (opioid growth factor receptor like 1)
- OTOG (otogelin)
- PADI1 (peptidyl arginine deiminase 1)
- PCDH15 (protocadherin related 15)
- PCDH20 (protocadherin 20)
- RHBDD2 (rhomboid domain containing 2)
- RPTOR (regulatory associated protein of MTOR complex 1)
- SLITRK1 (SLIT and NTRK like family member 1)
- ST6GALNAC3 (ST6 N-acetylgalactosaminide alpha-2,6-sialyltransferase 3)
- TLR4 (toll like receptor 4)
